Organism: Pseudomonas aeruginosa PAO1
Source: Gene Ontology annotations
Aspect: molecular function
Evidence codes: IEA electronic annotation

Genes annotated directly (1):
- PA0950: enables, IEA

GO term: arsenate reductase (glutaredoxin) activity
Catalysis of the reaction: arsenate + reduced glutaredoxin = arsenite + oxidized glutaredoxin. Glutaredoxin functions as the electron donor for arsenate reduction. The electron flow therefore is ( NADPH -> glutathione reductase (EC:1.6.4.2) -> ) glutathione -> glutaredoxin -> arsenate reductase, i.e. glutathione is reduced by glutathione reductase and glutaredoxin is reduced by glutathione.
Identifier: GO:0008794
Parent terms: is a oxidoreductase activity, acting on phosphorus or arsenic in donors, disulfide as acceptor
